# basal ganglion

Organism: Homo sapiens
Source: Harmonizome dataset TISSUES Experimental Tissue Protein Expression Evidence Scores
Set type: tissue
Association: protein-tissue associations by integrating evidence from experimental studies
Measurement: association by data aggregation

Any of four deeply placed masses of gray matter (as the amygdala) in each cerebral hemisphere. Location: The basal ganglion is located deep within the cerebral hemispheres in the telencephalon region of the brain. It consists of the corpus stratium, subthalamic nucleus and the substantia nigra. (BRENDA Tissue and Enzyme Source Ontology, BTO_0000235)

Genes (116):
- RPL41 (ribosomal protein L41)
- APOD (apolipoprotein D)
- RPL34 (ribosomal protein L34)
- RPL32 (ribosomal protein L32)
- RPL30 (ribosomal protein L30)
- FTH1 (ferritin heavy chain 1)
- PCP4 (Purkinje cell protein 4)
- RTN4 (reticulon 4)
- RPL9 (ribosomal protein L9)
- SPARCL1 (SPARC like 1)
- UBC (ubiquitin C)
- EIF4A2 (eukaryotic translation initiation factor 4A2)
- RPS18 (ribosomal protein S18)
- RPS15 (ribosomal protein S15)
- NUP210L (nucleoporin 210 like)
- CLU (clusterin)
- CRYAB (crystallin alpha B)
- PLP1 (proteolipid protein 1)
- NRGN (neurogranin)
- RPL39 (ribosomal protein L39)
- UBB (ubiquitin B)
- RPS11 (ribosomal protein S11)
- TMSB10 (thymosin beta 10)
- TMEM54 (transmembrane protein 54)
- MBP (myelin basic protein)
- GFAP (glial fibrillary acidic protein)
- RPS27A (ribosomal protein S27a)
- CALM1 (calmodulin 1)
- HSP90AA1 (heat shock protein 90 alpha family class A member 1)
- TPT1 (tumor protein, translationally-controlled 1)
- TMSB4XP8 (TMSB4X pseudogene 8)
- USP48 (ubiquitin specific peptidase 48)
- TUBA1A (tubulin alpha 1a)
- CNP (2',3'-cyclic nucleotide 3' phosphodiesterase)
- PPP3CA (protein phosphatase 3 catalytic subunit alpha)
- ARPP21 (cAMP regulated phosphoprotein 21)
- EML6 (EMAP like 6)
- PPP1R1B (protein phosphatase 1 regulatory inhibitor subunit 1B)
- CALM2 (calmodulin 2)
- COX6A1 (cytochrome c oxidase subunit 6A1)
- TMSB4X (thymosin beta 4 X-linked)
- RPS29 (ribosomal protein S29)
- RPS23 (ribosomal protein S23)
- RPS24 (ribosomal protein S24)
- RPL27A (ribosomal protein L27a)
- RPL37A (ribosomal protein L37a)
- BEX3 (brain expressed X-linked 3)
- C1orf56 (chromosome 1 open reading frame 56)
- PGAM4 (phosphoglycerate mutase family member 4)
- MATR3 (matrin 3)
- SRP14 (signal recognition particle 14)
- RTN3 (reticulon 3)
- MDH1 (malate dehydrogenase 1)
- JUND (JunD proto-oncogene, AP-1 transcription factor subunit)
- SEPTIN7 (septin 7)
- TTR (transthyretin)
- DSTN (destrin, actin depolymerizing factor)
- GPM6B (glycoprotein M6B)
- GPM6A (glycoprotein M6A)
- CST3 (cystatin C)
- NGRN (neugrin, neurite outgrowth associated)
- PPP2CB (protein phosphatase 2 catalytic subunit beta)
- BPHL (biphenyl hydrolase like)
- REC114 (REC114 meiotic recombination protein)
- MORF4L2 (mortality factor 4 like 2)
- STXBP1 (syntaxin binding protein 1)
- KIF5C (kinesin family member 5C)
- SRP9 (signal recognition particle 9)
- EEF2 (eukaryotic translation elongation factor 2)
- GJA1 (gap junction protein alpha 1)
- RETSAT (retinol saturase)
- SARAF (store-operated calcium entry associated regulatory factor)
- MT3 (metallothionein 3)
- NME7 (NME/NM23 family member 7)
- CALM3 (calmodulin 3)
- SNX32 (sorting nexin 32)
- PEBP1 (phosphatidylethanolamine binding protein 1)
- SERINC1 (serine incorporator 1)
- OAZ1 (ornithine decarboxylase antizyme 1)
- ITM2B (integral membrane protein 2B)
- QDPR (quinoid dihydropteridine reductase)
- B2M (beta-2-microglobulin)
- PSAP (prosaposin)
- SOD1 (superoxide dismutase 1)
- DYNLL1 (dynein light chain LC8-type 1)
- BEX1 (brain expressed X-linked 1)
- RTN1 (reticulon 1)
- PFN2 (profilin 2)
- BASP1 (brain abundant membrane attached signal protein 1)
- YWHAQ (tyrosine 3-monooxygenase/tryptophan 5-monooxygenase activation protein theta)
- YWHAH (tyrosine 3-monooxygenase/tryptophan 5-monooxygenase activation protein eta)
- YWHAB (tyrosine 3-monooxygenase/tryptophan 5-monooxygenase activation protein beta)
- RSF1 (remodeling and spacing factor 1)
- ATP5F1A (ATP synthase F1 subunit alpha)
- CHN1 (chimerin 1)
- CPE (carboxypeptidase E)
- RAC1 (Rac family small GTPase 1)
- ISCU (iron-sulfur cluster assembly enzyme)
- SERPINI1 (serpin family I member 1)
- TSC22D1 (TSC22 domain family member 1)
- COXFA4 (cytochrome c oxidase associated subunit FA4)
- MOAP1 (modulator of apoptosis 1)
- SNAP25 (synaptosome associated protein 25)
- PGAM1 (phosphoglycerate mutase 1)
- DPYSL2 (dihydropyrimidinase like 2)
- NEFL (neurofilament light chain)
- PRNP (prion protein (Kanno blood group))
- SKP1 (S-phase kinase associated protein 1)
- ATP6V0C (ATPase H+ transporting V0 subunit c)
- ARL6IP1 (ARL6 interacting reticulophagy regulator 1)
- PRKAR1A (protein kinase cAMP-dependent type I regulatory subunit alpha)
- NDFIP1 (Nedd4 family interacting protein 1)
- CAMK2N1 (calcium/calmodulin dependent protein kinase II inhibitor 1)
- UCHL1 (ubiquitin C-terminal hydrolase L1)
- RPLP1 (ribosomal protein lateral stalk subunit P1)
- VSNL1 (visinin like 1)
